microRNA set: ZNF578
Species: Homo sapiens
Database: miEAA, miRTarBase mature

microRNAs (80):
hsa-miR-5571-5p, hsa-let-7i-5p, hsa-miR-520g-3p, hsa-miR-186-3p, hsa-miR-455-3p, hsa-miR-5589-5p, hsa-miR-5089-5p, hsa-miR-3173-3p, hsa-miR-302e, hsa-miR-6086, hsa-miR-520b-3p, hsa-miR-520a-3p, hsa-miR-4717-3p, hsa-miR-3927-3p, hsa-miR-520d-3p, hsa-miR-640, hsa-miR-106a-5p, hsa-miR-3977, hsa-miR-526b-3p, hsa-miR-622, hsa-miR-654-3p, hsa-miR-6878-3p, hsa-miR-4458, hsa-let-7g-5p, hsa-miR-106b-5p,
hsa-miR-377-5p, hsa-miR-4757-5p, hsa-miR-20a-5p, hsa-miR-93-5p, hsa-miR-6516-5p, hsa-miR-17-5p, hsa-miR-1207-3p, hsa-miR-202-5p, hsa-miR-302c-3p, hsa-miR-23c, hsa-miR-373-3p, hsa-miR-1178-5p, hsa-miR-6778-3p, hsa-let-7d-5p, hsa-miR-20b-5p, hsa-miR-372-3p, hsa-miR-6499-3p, hsa-miR-619-5p, hsa-miR-4279, hsa-miR-3680-5p, hsa-miR-4500, hsa-miR-6777-3p, hsa-miR-130a-5p, hsa-miR-6506-5p, hsa-miR-4452,
hsa-miR-519d-3p, hsa-miR-302d-3p, hsa-let-7e-5p, hsa-miR-4267, hsa-miR-512-3p, hsa-miR-520e-3p, hsa-miR-520c-3p, hsa-miR-150-5p, hsa-miR-4451, hsa-let-7a-5p, hsa-let-7c-5p, hsa-miR-212-5p, hsa-miR-4731-5p, hsa-miR-23a-3p, hsa-miR-6831-5p, hsa-let-7f-5p, hsa-miR-583, hsa-miR-7977, hsa-miR-23b-3p, hsa-miR-520h, hsa-miR-6891-5p, hsa-miR-98-5p, hsa-miR-3160-3p, hsa-miR-302b-3p, hsa-miR-4487,
hsa-miR-6744-3p, hsa-let-7b-5p, hsa-miR-3662, hsa-miR-302a-3p, hsa-miR-558
